Gene set: regulation of pinocytosis
Species: Homo sapiens
Database: Harmonizome dataset GO Biological Process Annotations 2015
Description: Any process that modulates the frequency, rate or extent of pinocytosis. Pinocytosis is the process in which cells take in liquid material from their external environment; literally 'cell drinking'. Liquid is enclosed in vesicles, formed by invagination of the plasma membrane. These vesicles then move into the cell and pass their contents to endosomes. (Gene Ontology, GO_0048548)
Link: http://amigo.geneontology.org/amigo/term/GO:0048548
Set type: biological process

Genes (8):
- ACTN4 (actinin alpha 4)
- ANKFY1 (ankyrin repeat and FYVE domain containing 1)
- AXL (AXL receptor tyrosine kinase)
- CAV1 (caveolin 1)
- NR1H2 (nuclear receptor subfamily 1 group H member 2)
- NR1H3 (nuclear receptor subfamily 1 group H member 3)
- PPT1 (palmitoyl-protein thioesterase 1)
- PROM2 (prominin 2)
